THRAP3 (thyroid hormone receptor associated protein 3)
Homo sapiens, RegNetwork

Targets (2):
- SREK1 (splicing regulatory glutamic acid and lysine rich protein 1)
- YWHAG (tyrosine 3-monooxygenase/tryptophan 5-monooxygenase activation protein gamma)
